Organism: Rattus norvegicus
Source: Alliance of Genome Resources disease annotations
Evidence codes: IEA electronic annotation

Associated genes (4):
- Cdkn1c (cyclin-dependent kinase inhibitor 1C): implicated via orthology, IEA based on CDKN1C (Hsa), Cdkn1c (Mmu)
- H19 (H19 imprinted maternally expressed transcript): implicated via orthology, IEA based on H19 (Hsa)
- Kcnq1 (potassium voltage-gated channel subfamily Q member 1): implicated via orthology, IEA based on Kcnq1 (Mmu)
- Sptbn1 (spectrin, beta, non-erythrocytic 1): implicated via orthology, IEA based on Sptbn1 (Mmu)

Disease: Beckwith-Wiedemann syndrome
A syndrome characterized by overgrowth (macrosomia), an increased risk of childhood cancer and congenital malformations.
Identifier: DOID:5572
Synonyms: AUTOSOMAL DOMINANT KCNQ1-RELATED DISEASE; BWS; EMG Syndrome; EMG Syndromes; Exomphalos-Macroglossia-Gigantism Syndrome; KCNQ1-RELATED CONDITION
Parent terms: is a chromosomal disease; is a syndrome; is a Multiple Abnormalities
